LBR (Homo sapiens): relations recorded in curated interaction databases

LBR interacts with AKAP8L (BioGRID) [PMID 11034899]; ARF6 (BioGRID) [PMID 34079125, 35844135]; ARHGAP19 (IntAct/BioGRID) [PMID 32203420]; ARHGAP36 (IntAct/BioGRID) [PMID 32203420]; ARHGEF16 (BioGRID) [PMID 32203420]; ARHGEF17 (BioGRID) [PMID 32203420]; ARHGEF39 (BioGRID) [PMID 32203420]; ARL1 (BioGRID) [PMID 35844135]; ARL10 (BioGRID) [PMID 35844135]; ARL11 (BioGRID) [PMID 35844135]; ARL16 (BioGRID) [PMID 35844135]; ARL5A (BioGRID) [PMID 35844135]; ARL5B (BioGRID) [PMID 35844135]; ARL8B (BioGRID) [PMID 35844135]; ARRB2 (IntAct/BioGRID) [PMID 17620599]; ATP2A1 (BioGRID) [PMID 34079125]; B3GAT1 (BioGRID) [PMID 34079125]; BCAP31 (BioGRID) [PMID 34079125]; BHLHA15 (IntAct/BioGRID) [PMID 28514442, 33961781]; BHLHE23 (BioGRID) [PMID 33961781]; BIRC3 (BioGRID) [PMID 30948266]; BMI1 (IntAct/BioGRID) [PMID 34316702]; BRD7 (BioGRID) [PMID 30940648]; BRD9 (BioGRID) [PMID 31753913]; C1QBP (IntAct/BioGRID) [PMID 28565870, 32877691, 35271311].
LBR interacts with CALD1 (BioGRID) [PMID 34133714]; CANX (IntAct/BioGRID) [PMID 29568061, 35271311]; CBX1 (DIP/BioGRID) [PMID 8663349, 35271311]; CBX3 (IntAct/DIP/BioGRID/HPRD) [PMID 8663349]; CBX5 (IntAct/DIP/BioGRID/HPRD) [PMID 8663349, 15882967]; CCDC47 (BioGRID) [PMID 35271311]; CCNF (BioGRID) [PMID 36114006]; CD274 (BioGRID) [PMID 32941674, 36376293]; CD81 (IntAct/BioGRID) [PMID 32296183]; CDC34 (BioGRID) [PMID 29564676]; CDC42 (BioGRID) [PMID 31871319]; CDH1 (BioGRID) [PMID 25468996]; CDK20 (BioGRID) [PMID 28534518]; CDK9 (BioGRID) [PMID 26209609]; CFTR (IntAct) [PMID 36012204]; CHCHD2 (BioGRID) [PMID 33961781]; CHTOP (IntAct/BioGRID) [PMID 28514442, 33961781]; CKAP4 (BioGRID) [PMID 34079125]; CLEC3A (IntAct/BioGRID) [PMID 28514442, 33961781]; CLK3 (IntAct/BioGRID) [PMID 23602568, 32707033]; COPB2 (BioGRID) [PMID 35271311]; COPE (BioGRID) [PMID 27684187]; CSNK1A1 (BioGRID) [PMID 27684187]; CTCF (BioGRID) [PMID 30459231]; CUL7 (BioGRID) [PMID 24711643].
LBR interacts with DDRGK1 (BioGRID) [PMID 32807901]; DDX54 (BioGRID) [PMID 33961781]; DEPDC1B (BioGRID) [PMID 32203420]; DERL1 (BioGRID) [PMID 34079125]; DHFR2 (BioGRID) [PMID 34079125]; DHX15 (BioGRID) [PMID 22939629]; DHX9 (BioGRID) [PMID 22939629]; DLST (IntAct/BioGRID) [PMID 29128334]; DNAJC1 (BioGRID) [PMID 33957083]; DNAJC16 (BioGRID) [PMID 33957083]; DNAJC25 (BioGRID) [PMID 33957083]; DOCK9 (BioGRID) [PMID 32203420]; DTX2 (BioGRID) [PMID 35198878]; E2F3 (IntAct) [PMID 22157815]; EED (BioGRID) [PMID 24457600]; EGLN3 (BioGRID) [PMID 26972000]; EIF4A3 (BioGRID) [PMID 22939629]; ELOVL5 (BioGRID) [PMID 34079125]; EMD (BioGRID) [PMID 34079125]; ERH (BioGRID) [PMID 33961781]; EVC2 (IntAct/BioGRID) [PMID 26638075]; FAM20C (BioGRID) [PMID 32149426]; FAS (BioGRID) [PMID 34917906]; FBL (IntAct/BioGRID) [PMID 29568061]; FBXO32 (BioGRID) [PMID 33462405].
LBR interacts with FBXW7 (BioGRID) [PMID 33658012]; FKBP8 (BioGRID) [PMID 32877691]; FNBP4 (HPRD) [PMID 10744724]; FYN (IntAct/BioGRID) [PMID 31980649]; G3BP1 (BioGRID) [PMID 26777405]; GJD3 (BioGRID) [PMID 34079125]; GNLY (BioGRID) [PMID 33961781]; GOLT1B (IntAct/BioGRID) [PMID 26496610]; H1-7 (BioGRID) [PMID 33961781]; H2AB1 (BioGRID) [PMID 33961781]; H2AB2 (BioGRID) [PMID 33961781]; H2AB3 (BioGRID) [PMID 33961781]; H3-4 (IntAct/BioGRID) [PMID 30021884]; H3C1 (IntAct/BioGRID) [PMID 22052904, 29568061]; H3C10 (IntAct/BioGRID) [PMID 22052904, 29568061]; H3C11 (IntAct/BioGRID) [PMID 22052904, 29568061]; H3C12 (IntAct/BioGRID) [PMID 22052904, 29568061]; H3C2 (IntAct/BioGRID) [PMID 22052904, 29568061]; H3C3 (IntAct/BioGRID) [PMID 22052904, 29568061]; H3C4 (IntAct/BioGRID) [PMID 22052904, 29568061]; H3C6 (IntAct/BioGRID) [PMID 22052904, 29568061]; H3C7 (IntAct/BioGRID) [PMID 22052904, 29568061]; H3C8 (IntAct/BioGRID) [PMID 22052904, 29568061]; H4C1 (BioGRID) [PMID 22052904, 30804502]; H4C11 (BioGRID) [PMID 22052904, 30804502].
LBR interacts with H4C12 (BioGRID) [PMID 22052904, 30804502]; H4C13 (BioGRID) [PMID 22052904, 30804502]; H4C14 (BioGRID) [PMID 22052904, 30804502]; H4C15 (BioGRID) [PMID 22052904, 30804502]; H4C16 (BioGRID) [PMID 22052904, 30804502]; H4C2 (BioGRID) [PMID 22052904, 30804502]; H4C3 (BioGRID) [PMID 22052904, 30804502]; H4C4 (BioGRID) [PMID 22052904, 30804502]; H4C5 (BioGRID) [PMID 22052904, 30804502]; H4C6 (BioGRID) [PMID 22052904, 30804502]; H4C8 (BioGRID) [PMID 22052904, 30804502]; H4C9 (BioGRID) [PMID 22052904, 30804502]; HAUS2 (IntAct/BioGRID) [PMID 24981860]; HDAC4 (BioGRID) [PMID 27684187]; HDAC6 (BioGRID) [PMID 35676659]; HDLBP (BioGRID) [PMID 36244648]; HEXIM1 (BioGRID) [PMID 29845934]; HIPK4 (IntAct/BioGRID) [PMID 23602568]; HNRNPR (BioGRID) [PMID 22939629]; HNRNPU (BioGRID) [PMID 22939629]; HRAS (IntAct) [PMID 30194290]; HSD17B11 (BioGRID) [PMID 34079125]; HSD3B7 (BioGRID) [PMID 34079125]; HSPB1 (BioGRID) [PMID 30669930]; HYPK (BioGRID) [PMID 23272104].
LBR interacts with ILF2 (BioGRID) [PMID 22939629]; JUN (IntAct) [PMID 25609649]; KCND3 (BioGRID) [PMID 17725712]; KLF15 (IntAct/BioGRID) [PMID 35140242]; KLF16 (IntAct/BioGRID) [PMID 35140242]; KLF8 (IntAct/BioGRID) [PMID 35140242]; KLHL20 (BioGRID) [PMID 33961781]; KPNB1 (BioGRID) [PMID 20576617]; KRAS (IntAct/BioGRID) [PMID 30194290, 34079125]; LAMP1 (IntAct/BioGRID) [PMID 29568061]; LAMP2 (BioGRID) [PMID 34079125]; LARP7 (BioGRID) [PMID 26725010]; LGALS9 (BioGRID) [PMID 31995728]; LMAN1 (BioGRID) [PMID 34079125]; LMBR1L (BioGRID) [PMID 31073040]; LMNA (IntAct/BioGRID) [PMID 22412018, 25948554, 29568061, 32344865, 34079125]; LMNB1 (BioGRID/HPRD) [PMID 12490158, 34079125, 35271311]; LNPK (BioGRID) [PMID 34079125]; LRRC59 (BioGRID) [PMID 34079125]; LRRK2 (IntAct) [PMID 24725412]; LSM14A (BioGRID) [PMID 35271311]; LSM14B (BioGRID) [PMID 35271311]; LUC7L (IntAct/BioGRID) [PMID 26186194, 28514442, 33961781]; LUC7L2 (BioGRID) [PMID 33961781]; MAD2L1 (BioGRID) [PMID 33961781].
LBR interacts with MAD2L1BP (IntAct/BioGRID) [PMID 28514442, 33961781]; MAGED2 (BioGRID) [PMID 33961781]; MARCKS (BioGRID) [PMID 34079125]; MBD6 (BioGRID) [PMID 36180891]; MBOAT7 (BioGRID) [PMID 35271311]; MCF2L2 (BioGRID) [PMID 32203420]; MECOM (BioGRID) [PMID 30462309]; MECP2 (BioGRID) [PMID 19331822]; MEPCE (BioGRID) [PMID 29845934]; MMGT1 (BioGRID) [PMID 35271311]; MST1R (IntAct/BioGRID) [PMID 35384245]; MYC (IntAct/BioGRID) [PMID 17353931, 29467282, 36424410]; MYCN (BioGRID) [PMID 35013218]; MYO3B (IntAct/BioGRID) [PMID 32707033]; MZF1 (BioGRID) [PMID 33961781]; NBR1 (BioGRID) [PMID 33226137, 33545068]; NCLN (BioGRID) [PMID 35271311]; NET1 (BioGRID) [PMID 32203420]; NEUROG3 (BioGRID) [PMID 33961781]; NKX2-5 (IntAct/BioGRID) [PMID 35140242]; NPRL2 (HPRD) [PMID 11034899]; NR2C2 (BioGRID) [PMID 30463901]; NR4A1 (BioGRID) [PMID 33087562]; NRAS (IntAct/BioGRID) [PMID 30194290]; NTRK1 (BioGRID) [PMID 25921289].
LBR interacts with NUP155 (BioGRID) [PMID 34079125]; OBSL1 (BioGRID) [PMID 24711643]; OTUB1 (IntAct) [PMID 26752685]; OTULINL (BioGRID) [PMID 31056421]; P2RY2 (BioGRID) [PMID 33961781]; PAGE4 (BioGRID) [PMID 32698014]; PANX1 (BioGRID) [PMID 34079125]; PARP1 (BioGRID) [PMID 35271311]; PDHA1 (IntAct/BioGRID) [PMID 29128334]; PGRMC1 (BioGRID) [PMID 35271311]; PGRMC2 (BioGRID) [PMID 35271311]; PHB1 (BioGRID) [PMID 27025967]; PHLDA3 (IntAct) [PMID 17353931]; PLD3 (BioGRID) [PMID 35007762]; PLEKHA4 (BioGRID) [PMID 31091453]; PLEKHG7 (BioGRID) [PMID 32203420]; PPP1CA (BioGRID) [PMID 17274640]; PPP1CB (BioGRID) [PMID 17274640]; PPP1CC (BioGRID) [PMID 17274640]; PRKCB (IntAct/BioGRID) [PMID 31980649]; PRKN (BioGRID) [PMID 32929329, 35256949, 35509820]; PRM1 (HPRD) [PMID 14701833]; PRNP (BioGRID) [PMID 36543142]; PSMD3 (BioGRID) [PMID 28031328]; PTCH1 (BioGRID) [PMID 26885983].
LBR interacts with PTPN1 (BioGRID) [PMID 32877691]; PXMP2 (BioGRID) [PMID 34079125]; RAB35 (BioGRID) [PMID 34079125]; RAB3B (BioGRID) [PMID 34079125]; RAB5C (BioGRID) [PMID 34079125]; RAB7A (BioGRID) [PMID 34432599]; RAB9A (BioGRID) [PMID 34079125]; RAC1 (IntAct/BioGRID) [PMID 31871319, 31980649]; RAC2 (BioGRID) [PMID 31871319]; RAC3 (BioGRID) [PMID 31871319]; RAD1 (IntAct/BioGRID) [PMID 24981860]; RAF1 (BioGRID) [PMID 36244648]; RB1CC1 (BioGRID) [PMID 34226595]; RECQL4 (BioGRID) [PMID 29229926]; REEP5 (BioGRID) [PMID 34079125]; RHBDD1 (BioGRID) [PMID 31177093]; RHOA (BioGRID) [PMID 31871319]; RHOC (BioGRID) [PMID 31871319]; RHOD (BioGRID) [PMID 31871319]; RHOF (BioGRID) [PMID 31871319]; RHOG (BioGRID) [PMID 31871319]; RHOJ (BioGRID) [PMID 31871319]; RICTOR (BioGRID) [PMID 35973513]; RMDN3 (BioGRID) [PMID 32877691]; RND2 (BioGRID) [PMID 31871319].
LBR interacts with RNF169 (IntAct) [PMID 21252943]; RNF4 (BioGRID) [PMID 29180619]; RNF43 (BioGRID) [PMID 34702444, 35676246]; RPL10 (BioGRID) [PMID 33961781]; RPL17 (BioGRID) [PMID 33961781]; RPL28 (BioGRID) [PMID 33961781]; RPN1 (BioGRID) [PMID 34079125]; RPN2 (BioGRID) [PMID 34079125]; RPS6 (IntAct/BioGRID) [PMID 29568061]; RRP1B (IntAct) [PMID 20926688]; RSRP1 (BioGRID) [PMID 33961781]; RUFY1 (BioGRID) [PMID 36282215]; S1PR4 (BioGRID) [PMID 33961781]; SAR1A (BioGRID) [PMID 35844135]; SAR1B (BioGRID) [PMID 35844135]; SEC61B (BioGRID) [PMID 34079125]; SEC62 (BioGRID) [PMID 34079125]; SEC63 (BioGRID) [PMID 33957083]; SLC15A3 (IntAct/BioGRID) [PMID 30833792]; SLC16A11 (IntAct) [PMID 28666119]; SLC25A46 (BioGRID) [PMID 32877691]; SNAI1 (BioGRID) [PMID 29331416]; SPRTN (BioGRID) [PMID 33567341]; SRPK1 (IntAct/HPRD) [PMID 10390541, 19674106]; SRPK2 (BioGRID) [PMID 26167880].
LBR interacts with SSR1 (BioGRID) [PMID 34079125]; ST7 (BioGRID) [PMID 29395067]; STIM1 (BioGRID) [PMID 34079125]; STIP1 (BioGRID) [PMID 33239621]; STX4 (BioGRID) [PMID 34079125]; STX7 (BioGRID) [PMID 34079125]; SYP (BioGRID) [PMID 33961781]; TCF3 (BioGRID) [PMID 22354994]; TCTN2 (IntAct/BioGRID) [PMID 26638075]; TCTN3 (IntAct/BioGRID) [PMID 26638075]; TERF2 (BioGRID) [PMID 35271311]; TGOLN2 (IntAct/BioGRID) [PMID 29568061, 35696571]; TIFAB (IntAct) [PMID 32101751]; TIPARP (BioGRID) [PMID 35439318]; TLX2 (IntAct/BioGRID) [PMID 35140242]; TMED10 (BioGRID) [PMID 35271311]; TMEM17 (IntAct/BioGRID) [PMID 26638075]; TMEM216 (IntAct/BioGRID) [PMID 26638075]; TMEM41B (BioGRID) [PMID 30352685]; TMPO (BioGRID) [PMID 34079125]; TMT1A (BioGRID) [PMID 34079125]; TNFRSF13B (BioGRID) [PMID 33961781]; TNP2 (BioGRID) [PMID 33961781]; TP53 (BioGRID) [PMID 32807901]; TRIM67 (BioGRID) [PMID 36215168].
LBR interacts with TUBA1A (IntAct/BioGRID) [PMID 29568061]; UBE2A (BioGRID) [PMID 28031328]; UBE2O (BioGRID) [PMID 36273042]; UFL1 (BioGRID) [PMID 32807901]; USP51 (BioGRID) [PMID 33961781]; VAPA (BioGRID) [PMID 35271311]; VAPB (BioGRID) [PMID 35271311]; VSTM4 (IntAct/BioGRID) [PMID 30021884]; WASH3P (IntAct/BioGRID) [PMID 30021884]; WDR5 (BioGRID) [PMID 33022573]; WWOX (BioGRID) [PMID 30619736]; XRCC6 (BioGRID) [PMID 30585729]; YWHAB (IntAct/BioGRID) [PMID 15324660, 35271311]; YWHAE (BioGRID) [PMID 35271311]; YWHAG (IntAct/BioGRID/HPRD) [PMID 15324660, 17353931, 35271311, 36931259]; YWHAH (IntAct/BioGRID) [PMID 28514442, 35271311, 36931259]; YWHAZ (BioGRID) [PMID 35271311]; ZBTB2 (BioGRID) [PMID 33301849]; ZC3H18 (BioGRID) [PMID 29298432]; ZNF385C (BioGRID) [PMID 33961781]; ZNF524 (BioGRID) [PMID 33961781]; ZNF579 (IntAct/BioGRID) [PMID 28514442, 33961781]; ZNF598 (BioGRID) [PMID 28685749]; ZNF747 (BioGRID) [PMID 33961781]; ZRANB1 (BioGRID) [PMID 35944360].